# Tob1

Organism: Homo sapiens
Source: Harmonizome dataset InterPro Predicted Protein Domain Annotations
Set type: protein domain
Association: protein-protein domain associations by sequence similarity to domain signatures
Measurement: association by computational motif search

transducer of ERBB2, 1. This gene encodes a member of the transducer of erbB-2 /B-cell translocation gene protein family. Members of this family are anti-proliferative factors that have the potential to regulate cell growth. The encoded protein may function as a tumor suppressor. Alternate splicing results in multiple transcript variants. [provided by RefSeq, Aug 2011] (NCBI Entrez Gene Database, 10140)

Genes (1):
TOB1

Link: https://www.ebi.ac.uk/interpro/entry/IPR015677
